Disease: Dentin, Secondary
Species: Homo sapiens
Database: DisGeNET, all sources
UMLS: C0011434
Class: Disease or Syndrome

Score below 0.1, mostly text-mined (8):
- KLF5 (KLF transcription factor 5)
- CTNNB1 (catenin beta 1)
- MTOR (mechanistic target of rapamycin kinase)
- PHEX (phosphate regulating endopeptidase X-linked)
- SLC2A1 (solute carrier family 2 member 1)
- TGFB1 (transforming growth factor beta 1)
- AXIN2 (axin 2)
- NES (nestin)
